# PD229519

Organism: Homo sapiens
Source: Probes & Drugs

Targets (4):
- MMP1 (matrix metallopeptidase 1): biochemical pActivity 4.03
- MMP13 (matrix metallopeptidase 13): biochemical pActivity 4.66
- MMP14 (matrix metallopeptidase 14): biochemical pActivity 4.68
- MMP2 (matrix metallopeptidase 2): biochemical pActivity 5.57
